Organism: Xenopus tropicalis
Source: Alliance of Genome Resources disease annotations
Evidence codes: IEA electronic annotation

Associated genes (1):
- cacnb4 (calcium channel, voltage-dependent, beta 4 subunit): implicated via orthology, IEA based on CACNB4 (Hsa)

Further genes annotated to more specific terms (17):
kcna10 slc1a5 kcna2 kcna1 kcna4 kcna7 slc1a4 scn1a cacna1a slc1a1 kcna5 slc1a3 kcna3 kcna6 slc1a7 slc1a6 LOC100496215

Disease: episodic ataxia
A hereditary ataxia characterized by sporadic bouts of ataxia with or without continuous muscle movement.
Identifier: DOID:963
Synonyms: hereditary episodic ataxia
Parent terms: is a hereditary ataxia
Child terms with annotated genes: episodic ataxia type 1 (8); episodic ataxia type 2 (1); episodic ataxia type 5 (1); episodic ataxia type 6 (7); episodic ataxia type 9 (1)
